# L-aspartate biosynthetic process

Organism: Schizosaccharomyces pombe
Source: Gene Ontology annotations
Aspect: biological process
Evidence codes: IBA biological aspect of ancestor; IC inferred by curator

The chemical reactions and pathways resulting in the formation of aspartate, the anion derived from aspartic acid, 2-aminobutanedioic acid.

Genes annotated directly (2):
- caa1 (aspartate aminotransferase): involved in, IBA
- maa1 (aspartate aminotransferase Maa1): involved in, IC

Identifier: GO:0006532
Synonyms: aspartate anabolism; aspartate biosynthesis; aspartate formation; aspartate synthesis
Parent terms: is a aspartate metabolic process; is a aspartate family amino acid biosynthetic process; is a dicarboxylic acid biosynthetic process
